# Antiphospholipid Syndrome

Organism: Homo sapiens
Source: DisGeNET, all sources
Class: Disease or Syndrome

Score 0.3 or more (2):
- APOH (apolipoprotein H)
- PPARG (peroxisome proliferator activated receptor gamma)

Score 0.1 to 0.3 (7):
F2, F3, F5, PTPRO, TSHR, FRMD4A, SYCP2L

Score below 0.1, mostly text-mined (90):
- GPI (glucose-6-phosphate isomerase)
- ANXA5 (annexin A5)
- TLR4 (toll like receptor 4)
- KLK3 (kallikrein related peptidase 3)
- SH2B2 (SH2B adaptor protein 2)
- ANXA2 (annexin A2)
- TNF (tumor necrosis factor)
- AGER (advanced glycosylation end-product specific receptor)
- CPB2 (carboxypeptidase B2)
- F10 (coagulation factor X)
- MTOR (mechanistic target of rapamycin kinase)
- MTHFR (methylenetetrahydrofolate reductase)
- PLG (plasminogen)
- TFPI (tissue factor pathway inhibitor)
- HT (Hashimoto thyroiditis)
- ACR (acrosin)
- HMGB1 (high mobility group box 1)
- SERPINE1 (serpin family E member 1)
- PLAT (plasminogen activator, tissue type)
- MOK (MOK protein kinase)
- SELPLG (selectin P ligand)
- VIM (vimentin)
- VWF (von Willebrand factor)
- LRP8 (LDL receptor related protein 8)
- ABCA1 (ATP binding cassette subfamily A member 1)
- AMH (anti-Mullerian hormone)
- AQP4 (aquaporin 4)
- SERPINC1 (serpin family C member 1)
- B2M (beta-2-microglobulin)
- CALR (calreticulin)
- CD1D (CD1d molecule)
- CD36 (CD36 molecule (CD36 blood group))
- CRP (C-reactive protein)
- DECR1 (2,4-dienoyl-CoA reductase 1)
- EDN1 (endothelin 1)
- EMD (emerin)
- F2RL1 (F2R like trypsin receptor 1)
- FCGR2A (Fc gamma receptor IIa)
- FGA (fibrinogen alpha chain)
- GCY (growth control, Y chromosome influenced)
- GP1BA (glycoprotein Ib platelet subunit alpha)
- HLA-DPB1 (major histocompatibility complex, class II, DP beta 1)
- HLA-DRB1 (major histocompatibility complex, class II, DR beta 1)
- HRES1 (HTLV-1 related endogenous sequence (pseudogene))
- IDS (iduronate 2-sulfatase)
- IFNG (interferon gamma)
- IGF1 (insulin like growth factor 1)
- IGFBP1 (insulin like growth factor binding protein 1)
- IL1B (interleukin 1 beta)
- CXCL8 (C-X-C motif chemokine ligand 8)
- CXCL10 (C-X-C motif chemokine ligand 10)
- LCT (lactase)
- LGALS9 (galectin 9)
- LPA (lipoprotein(a))
- MBL2 (mannose binding lectin 2)
- MPL (MPL proto-oncogene, thrombopoietin receptor)
- MSN (moesin)
- MYD88 (MYD88 innate immune signal transduction adaptor)
- NOS3 (nitric oxide synthase 3)
- TNFRSF11B (TNF receptor superfamily member 11b)
- SERPINB2 (serpin family B member 2)
- PC (pyruvate carboxylase)
- PF4 (platelet factor 4)
- PLSCR1 (phospholipid scramblase 1)
- PON1 (paraoxonase 1)
- PROS1 (protein S)
- RAB4A (RAB4A, member RAS oncogene family)
- S100A10 (S100 calcium binding protein A10)
- ATXN2 (ataxin 2)
- CCL2 (C-C motif chemokine ligand 2)
- CXCL12 (C-X-C motif chemokine ligand 12)
- SELP (selectin P)
- TRIM21 (tripartite motif containing 21)
- RO60 (Ro60, Y RNA binding protein)
- SSB (small RNA binding exonuclease protection factor La)
- THBD (thrombomodulin)
- TNFRSF1B (TNF receptor superfamily member 1B)
- NR1I2 (nuclear receptor subfamily 1 group I member 2)
- ADIPOQ (adiponectin, C1Q and collagen domain containing)
- SH2B3 (SH2B adaptor protein 3)
- PROCR (protein C receptor)
- ADAMTS13 (ADAM metallopeptidase with thrombospondin type 1 motif 13)
- TREX1 (three prime repair exonuclease 1)
- PTPN22 (protein tyrosine phosphatase non-receptor type 22)
- FOXP3 (forkhead box P3)
- SLC52A1 (solute carrier family 52 member 1)
- IL21 (interleukin 21)
- ANXA8 (annexin A8)
- ANXA8L1 (annexin A8 like 1)
- C20orf181 (chromosome 20 putative open reading frame 181)

UMLS: C0085278
